Disease: Steel Syndrome
Species: Homo sapiens
Database: Rat Genome Database disease ontology annotations
Description: Steel syndrome (STLS) is characterized by characteristic facies, dislocated hips and radial heads, carpal coalition (fusion of carpal bones), short stature, scoliosis, and cervical spine anomalies. The dislocated hips are resistant to surgical intervention. STLS is caused by homozygous or compound heterozygous mutation in the COL27A1 gene on chromosome 9q32. (OMIM)
Identifier: DOID:9007513
Synonyms: COL27A1-RELATED CONDITION; DISLOCATED HIPS AND RADIAL HEADS, CARPAL COALITION, SCOLIOSIS, AND SHORT STATURE; STLS
Parent terms: is a syndrome; is a Musculoskeletal Abnormalities
Evidence codes: IAGP association of genotype and phenotype

Genes annotated directly (1):
- COL27A1 (collagen type XXVII alpha 1 chain): IAGP from ClinVar; IAGP from OMIM; IAGP from ClinVar PMID:16199547; 3 more
